Transcription factor: D19B
Species: Drosophila melanogaster
Database: TFLink, small- and large-scale evidence

Targets (40):
Shrm, CG18428-RA, ATPsynCF6, CG14796-RA, CG7668, Src64B, PTPMT1, Nt5b, CG5846, CG43293, Treh, mRpS10, D19B, rdx, CG10527, CG32549-RA, CG4822, CG5958, CG10435, eIF4EHP, CG32115, CG4658, Dip-B, Sema1a, CIA30,
nop5, Art3, CG5151, eIF2Bbeta, HmgZ, CG10220, Hrd3, ph-p, Pbp95, CG10602, CG18428, larp, alpha-Est10, Ugalt, Mur2B
